peptidyl-cysteine S-nitrosylase activity
Rattus norvegicus, Gene Ontology annotations

Catalysis of the transfer of a nitric oxide (NO) group to a sulphur atom within a cysteine residue of a protein.

Identifier: GO:0035605
Synonyms: S-nitrosylase activity
Parent terms: is a transferase activity, transferring nitrogenous groups; is a catalytic activity, acting on a protein
Aspect: molecular function
Evidence codes: IDA direct assay; IEA electronic annotation; ISO sequence orthology

Genes annotated directly (3):
- Gapdh (glyceraldehyde-3-phosphate dehydrogenase): enables, IDA (has input UniProtKB:Q923E4) PMID:20972425; IEA
- Nos1 (nitric oxide synthase 1): enables, ISO
- Blvrb (biliverdin reductase B): enables, IEA; ISO

Genes annotated directly: enables, IEA (5):
Gapdhl10, LOC134480667, LOC134480898, LOC134481589, LOC134483923
